Organism: Mus musculus
Source: Mouse Genome Informatics, Mammalian Phenotype annotations of single-gene genotypes

Genes whose perturbation gives this phenotype (21):
- Add2 (adducin 2): Add2<tm1Llp>/Add2<tm1Llp> PMID:10485892
- Ank1 (ankyrin 1, erythroid): Ank1<MRI23420>/Ank1<+> PMID:22723917; Ank1<M1Btlr>/Ank1<M1Btlr> PMID:23934996
- Cp (ceruloplasmin): Cp<tm1Hrs>/Cp<tm1Hrs> PMID:10485908
- Epb42 (erythrocyte membrane protein band 4.2): Epb42<tm1Llp>/Epb42<tm1Llp> PMID:10359562
- Fbxl5 (F-box and leucine-rich repeat protein 5): Fbxl5<Gt(OST386421)Lex>/Fbxl5<+> PMID:23135277
- Grk6 (G protein-coupled receptor kinase 6): Grk6<tm1.1Mca>/Grk6<tm1.1Mca> PMID:23443560
- Gt(ROSA)26Sor (gene trap ROSA 26, Philippe Soriano): Gt(ROSA)26Sor<tm1.1(Aco1*)Mwh>/Gt(ROSA)26Sor<tm1.1(Aco1*)Mwh> PMID:23455710
- Hbb (hemoglobin beta chain complex): Hbb<tm2Unc>/Hbb<+> PMID:9490703; Hbb<tm1.1(HBG1,HBB*)Ryan>/Hbb<+> PMID:19098001
- Hbb-b1 (hemoglobin, beta adult major chain): Hbb-b1<tm1Shs>/Hbb-b1<tm1Shs> PMID:12127975
- Hfe (homeostatic iron regulator): Hfe<tm1Gfn>/Hfe<tm1Gfn> PMID:10557317
- Hyal2 (hyaluronoglucosaminidase 2): Hyal2<tm1.1Bfla>/Hyal2<tm1.1Bfla> PMID:18772348
- Kcnn4 (potassium intermediate/small conductance calcium-activated channel, subfamily N, member 4): Kcnn4<tm1Rklr>/Kcnn4<tm1Rklr> PMID:19037656
- Klf1 (Kruppel-like transcription factor 1 (erythroid)): Klf1<Nan>/Klf1<+>
- Nmnat3 (nicotinamide nucleotide adenylyltransferase 3): Nmnat3<Gt(3020)Tgen>/Nmnat3<Gt(3020)Tgen> PMID:24739386
- Prkab1 (protein kinase, AMP-activated, beta 1 non-catalytic subunit): Prkab1<tm1b(KOMP)Wtsi>/Prkab1<tm1b(KOMP)Wtsi> PMID:27666489
- Prkag1 (protein kinase, AMP-activated, gamma 1 non-catalytic subunit): Prkag1<tm1.2Mfor>/Prkag1<tm1.2Mfor> PMID:20881209
- Slc40a1 (solute carrier family 40 (iron-regulated transporter), member 1): Slc40a1<tm1Nca>/Slc40a1<+> PMID:16054062
- Slc48a1 (solute carrier family 48 (heme transporter), member 1): Slc48a1<em1Ih>/Slc48a1<em1Ih> PMID:31571584
- Spic (Spi-C transcription factor (Spi-1/PU.1 related)): Spic<tm1.1Kmm>/Spic<tm1.1Kmm> PMID:19037245; Spic<tm1Kmm>/Spic<tm1Kmm> PMID:19037245
- Tfr2 (transferrin receptor 2): Tfr2<tm1.1Anro>/Tfr2<tm1.1Anro> PMID:20179178; Tfr2<tm1.1Nsub>/Tfr2<tm1.1Nsub> PMID:20179178
- Uros (uroporphyrinogen III synthase): Uros<tm2Rjde>/Uros<tm3Rjde> PMID:16532394

Phenotype: increased spleen iron level
increase in the amount of iron present in the spleen tissue
Identifier: MP:0008809
Synonyms: increased spleen iron load; increased splenic iron level; increased splenic iron load; spleen iron deposits
Parent terms: is a abnormal spleen iron level; is a increased iron level
